Organism: Homo sapiens
Source: ChEA3 tissue library, fibroblast
Content: genes co-expressed with the factor in samples of this tissue

Co-expressed genes (300):
SMIM31, CYP4F8, SEC14L6, PRDM7, SPATA6L, CTRC, ATF7IP2, NLRP12, ZNF791, LILRB1, VWA5B1, RPL34P31, SIM2, RP11-1016B18.1, AL023806.1, SACK1F, RNF212, ATP1A4, RNF125, IKZF3, RFFL, FBXO16, FCAR, BBIP1, MCM8,
TOR1AIP2, CTD-2651B20.5, ELMOD1, LDHAL6CP, FNBP1P1, PCSK2, TRA2A, SGSM1, TRIM73, AF111168.1, NELFA, RPL31P12, INSL4, LY9, RP11-90H3.1, BNIPL, ARID4A, RPL10P5, FFAR4, TFAP4, RP11-341N2.5, TMEM33, PPATP1, TPH2, KIR3DX1,
ZIM3, RO60, SOX7, SDS, TBX6, MAP1LC3C, CCT6A2P, NUDT17, SIGLEC8, LIN7C, ZNF90, CES4A, C4BPB, PCDHA4, RP11-157L3.11, EYS, B3GNT6, FAM227A, ZNF471, CFAP69, CYP1A2, IYD, IGHVII-28-2, ZNF114, SLC2A5,
RP11-307A17.2, ENY2, CEACAM22P, PLA2G4D, CTB-167G5.6, FLT3LG, RAP2B, AP002962.1, PIGR, INO80D, RP11-153M7.3, CHST6, MYLK3, FAM47E, PPARGC1B, RP11-791G16.2, CACNG8, RIMS2, RCSD1, ILDR1, FBXO25, GADL1, LEKR1, CD84, TIGD1,
UNC13C, CDHR4, NFIA, ARHGAP15, STRN3, TMEM41B, ZNF682, DMAC2L, ZNF850, SERPINA10, AC026248.1, PRRG4, RP11-583F2.1, ZNF169, RP11-484L7.2, SYCE1L, ANKLE1, CTD-3088G3.8, ZNF154, PDE6A, LCLAT1, HECW1, EIF4E, CYP46A1, HAPSTR1,
ZNF793, ATP10B, ZNF876P, DNAH3, ZNF549, CHST12, INTU, FLJ42102, FUT1, TRIM58, CEP68, COL28A1, ANKEF1, MTPAP, HTN1, AC156455.2, ACSM2A, CAPZA1, RP11-74M13.4, AKR1B15, EPPIN, RYR3, TSPYL1, RP11-536C10.3, AEBP2,
HTRA4, LINC02898, CFAP107, RDH16, RP11-497H16.7, CTCFL, ZNF442, TRPM1, MS4A10, AK9, ZNG1A, ANKRD30BP2, CSNK1A1, ZNF519, XRCC2, TRAPPC2, ZC3H11D, FAM221A, TLCD3B, ALDH1L1, CCDC88B, ASPA, HELB, CACNB2, ZNF562,
SLFN12L, DGKB, MAPK1IP1L, C2orf81, TRAPPC3L, COX18, LRIG2, ADGRG2, ZFP14, SRSF3, MDM4, ZNF557, SLC19A3, CHORDC1, KLRD1, LRRC37A5P, MCF2L2, ZNF677, ERVW-1, FBXO15, PPP3CA, TMEM105, SYT5, PRSS40A, GYG2P1,
PTPN7, NHLRC2, METTL2B, ZNF451, ZNF814, CSNK1G1, ZCCHC10, AL136097.1, CFAP97D1, FCRL5, ZNF8, ZNF121, KLF8, NLRC3, CXorf38, CCDC125, GLIPR1L2, ZNF486, CCR4, GDPD1, DBR1, TNFRSF1B, TSLIG3C, PTBP2, TCF23,
ZNF506, MTAP, ZFX, RGPD5, DRC8, POTEC, WNT9B, SYCP1, CTD-2554C21.2, MRPL42, DHODH, CR1, TBC1D27P, CCDC162P, SLC36A2, EIF2S3, POU2AF1, AFG2A, AGO3, THUMPD1, SYTL1, CA5A, ABHD18, GGT6, ZNF595,
CRLF3, SMU1, ZNF141, RGMA, IREB2, REXO1L1P, SLC13A5, CCDC144A, C6orf62, RPS6KL1, CFAP221, XKR9, SIDT1, UNC80, LSM12, HNRNPH1, SRSF6, CCL22, ARL11, ZNF286A, TNFSF14, NAIP, ZKSCAN3, ZNF665, EPB41L4A,
PGM5P2, CLMN, SDR42E1, RP11-234A1.1, ATCAY, ZNF714, OPRD1, SRGAP3, GP2, ACOT11, TNFRSF9, MIER1, SMAD2, SLC15A1, PLEKHA5, L2HGDH, HAMP, RP11-9J18.1, CYP4F3, ZNF556, MTRFR, ZNF674, CCDC122, ZNF891, LCOR

Transcription factor: ZNF124 (zinc finger protein 124)
